Compounds and their targets, Probes & Drugs
Organism: Homo sapiens

PD092132: CNR1 (cellular pActivity 7.26); CNR2 (cellular pActivity 7.01)
PD089776: CNR1 (cellular pActivity 7.27)
PD089774: CNR1 (cellular pActivity 7.3)
PD089726: CNR1 (cellular pActivity 7.32); ACHE (cellular pActivity 6.5)
PD242362: CNR1 (cellular pActivity 7.33)
?8-THC Acetate: CNR1 (cellular pActivity 7.36); CNR2 (cellular pActivity 6.54)
PD243804: CNR1 (cellular pActivity 7.37)
PD089041: CNR1 (cellular pActivity 7.38); CNR2 (cellular pActivity 7.6)
PSB-SB1202: CNR1 (cellular pActivity 7.38); GPR55 (cellular pActivity 5.2); CNR2 (cellular pActivity 7.58)
PD242284: CNR1 (cellular pActivity 7.4)
PD093619: CNR1 (cellular pActivity 7.41)
PD092652: CNR1 (cellular pActivity 7.42)
AKB48-d9: CNR1 (cellular pActivity 7.42); CNR2 (cellular pActivity 7.04)
PD093607: CNR1 (cellular pActivity 7.44)
PD089740: CNR1 (cellular pActivity 7.44); CNR2 (cellular pActivity 7.92)
PD242436: CNR1 (cellular pActivity 7.46)
AB-001: CNR1 (cellular pActivity 7.46); CNR2 (cellular pActivity 7.54)
PD093625: CNR1 (cellular pActivity 7.47)
PD090795: CNR1 (cellular pActivity 7.48)
PD243524: CNR1 (cellular pActivity 7.49)
PD090797: CNR1 (cellular pActivity 7.5)
PD243164: CNR1 (cellular pActivity 7.5)
PD192581: CNR1 (cellular pActivity 7.51); CNR2 (cellular pActivity 7.52)
PD090417: CNR1 (cellular pActivity 7.52)
PD091194: CNR1 (cellular pActivity 7.52); CNR2 (biochemical pActivity 9.1; cellular pActivity 9.1)
PD134463: CNR1 (cellular pActivity 7.54); FAAH (cellular pActivity 5.06); CNR2 (cellular pActivity 8.48)
PD092654: CNR1 (cellular pActivity 7.55)
PD243162: CNR1 (cellular pActivity 7.58)
PD093601: CNR1 (cellular pActivity 7.6)
PD242875: CNR1 (cellular pActivity 7.6)
PD090114: CNR1 (cellular pActivity 7.62)
PD174348: CNR1 (cellular pActivity 7.62)
PD091865: CNR1 (cellular pActivity 7.64)
PD093617: CNR1 (cellular pActivity 7.68)
PD241978: CNR1 (cellular pActivity 7.68)
PD119969: CNR1 (cellular pActivity 7.68); CNR2 (cellular pActivity 7.86)
JWH 424: CNR1 (cellular pActivity 7.68); CNR2 (cellular pActivity 8.27)
PD091861: CNR1 (cellular pActivity 7.7)
PD093615: CNR1 (cellular pActivity 7.7)
PD090409: CNR1 (cellular pActivity 7.7); CNR2 (cellular pActivity 7.7)
